GOBP_KETONE_METABOLIC_PROCESS
Mus musculus, MSigDB 2026.2.Mm, GO biological process

ketone metabolic process

Exact source: GO:0042180

Members (246):
Abcb11, Abcd1, Abcd2, Acacb, Acadl, Acadvl, Acsl4, Acsl5, Adck2, Adh4, Adipoq, Afp, Agt, Aifm2, Akr1a1, Akr1b1, Akr1c13, Akr1c18, Akr1c19, Akr1c21, Akr1c6, Akt1, Akt2, Aldoa, Angptl4,
Ankrd26, Anxa1, Apoa4, Apoa5, Apoc1, Apoc2, Apoc3, Appl2, Avp, Avpr1a, Bckdk, Bdh1, Bglap, Bglap2, Bmp2, Bmp5, Bmp6, Brca1, C1qtnf2, Cacna1h, Cav1, Cbr1, Cbr1b, Cbr3, Cbr4,
Cd74, Ceacam1, Ceacam2, Ces1a, Ces1e, Ces1f, Ces1g, Clcn2, Cmtm2a, Cnr1, Cop1, Coq2, Coq3, Coq4, Coq5, Coq6, Coq7, Coq8a, Coq8b, Coq9, Cpt1a, Creb1, Cyp11a1, Cyp11b1, Cyp11b2,
Cyp17a1, Cyp19a1, Cyp21a1, Cyp2b10, Cyp2b13, Cyp2b19, Cyp2b23, Cyp2b9, Cyp46a1, Cyp4f15, Cyp7a1, Dab2, Dapl1, Dcaf5, Dgat1, Dgat2, Dgkq, Dhrs4, Dhrs9, Dkk3, Dkkl1, Edn1, Edn2, Ednrb, Egr1,
Eif2ak3, Eif6, Elovl5, Erfe, Erlin1, Erlin2, Etfbkmt, Fabp1, Fabp3, Fabp5, Fancd2os, Fdx2, Fdxr, Fgf15, Fgfr4, Fmo1, Fmo2, Fmo4, Gatd1, Gdf15, Ggcx, Ghsr, Gip, Gk, Glo1,
Gpihbp1, Gprc6a, H6pd, Hagh, Haghl, Hmgcr, Hnf4a, Hsd11b2, Hsd17b1, Hsd17b10, Hsd17b3, Hsd17b6, Hsd3b1, Il1b, Inhba, Ins1, Ins2, Insig1, Insig2, Irs1, Irs2, Kat2b, Kcnma1, Kif12, Klhl25,
Lonp2, Lpgat1, Malrd1, Mapk9, Mfsd2a, Mid1ip1, Mir199a-2, Mir214, Mlxipl, Mlycd, Mtln, Mtor, Ncor1, Ncor2, Ndufa9, Nfe2l1, Nme1, Nme2, Nmt1, Nqo1, Nqo2, Nr1d1, Nr1h2, Nr1h3, Nucb2,
Obp2a, Oxct1, Pank2, Park7, Pdk1, Pdk2, Pdk3, Pdk4, Pdp1, Pdpr, Pdss1, Pdss2, Pgk1, Pibf1, Pla2g3, Pla2g4a, Plaa, Plin3, Plin5, Pnkd, Ppara, Ppard, Pparg, Ppargc1a, Pptc7,
Prkag2, Prkg1, Prmt3, Prox1, Ptgs2, Rdh1, Rdh10, Rdh16, Rdh16f2, Rdh19, Rdh8, Rdh9, Rest, Rgn, Rtn4ip1, Scap, Scnn1b, Scp2, Sirt1, Sirt2, Sirt4, Sirt5, Sirt6, Slc22a13, Slc45a3,
Snca, Sox9, Srd5a1, Srd5a2, Srebf1, Star, Stard3, Stard4, Stat5b, Tpi1, Tpk1, Trex1, Trib3, Twist1, Tysnd1, Ubiad1, Ubr4, Vkorc1, Vkorc1l1, Wdtc1, Wnt4
